Organism: Mus musculus
Source: Enrichr library MGI Mammalian Phenotype 2017
Set type: genes associated with a phenotype

Genes (34):
- Cdh23 (cadherin related 23 (otocadherin))
- Cyba (cytochrome b-245, alpha polypeptide)
- Fgf3 (fibroblast growth factor 3)
- Myo7a (myosin VIIA)
- Dnajb9 (DnaJ heat shock protein family (Hsp40) member B9)
- Tbx1 (T-box 1)
- Gfi1 (growth factor independent 1 transcription repressor)
- Otop1 (otopetrin 1)
- Dst (dystonin)
- Nox3 (NADPH oxidase 3)
- Noxo1 (NADPH oxidase organizer 1)
- Selp (selectin, platelet)
- Ap3d1 (adaptor-related protein complex 3, delta 1 subunit)
- Ndufs4 (NADH:ubiquinone oxidoreductase core subunit S4)
- S1pr2 (sphingosine-1-phosphate receptor 2)
- Bdnf (brain derived neurotrophic factor)
- Pcdh15 (protocadherin 15)
- Ap1g1 (adaptor protein complex AP-1, gamma 1 subunit)
- Foxi1 (forkhead box I1)
- Tbx10 (T-box 10)
- Grid2 (glutamate receptor, ionotropic, delta 2)
- Neurod1 (neurogenic differentiation 1)
- Srrm4 (serine/arginine repetitive matrix 4)
- Otog (otogelin)
- Sele (selectin, endothelial cell)
- Lhfpl5 (lipoma HMGIC fusion partner-like 5)
- Myo6 (myosin VI)
- Slc12a2 (solute carrier family 12, member 2)
- Bloc1s6 (biogenesis of lysosomal organelles complex-1, subunit 6, pallidin)
- Atp6v0a4 (ATPase, H+ transporting, lysosomal V0 subunit A4)
- Slc26a4 (solute carrier family 26, member 4)
- Myo15a (myosin XVA)
- KCNE1B
- Atg4b (autophagy related 4B, cysteine peptidase)

Set: MP:0005191 head tilt
